# Washc4

Organism: Mus musculus
Source: miEAA, miRTarBase mature

microRNAs (7):
mmu-miR-3097-3p, mmu-miR-3473d, mmu-miR-466g, mmu-miR-509-5p, mmu-miR-544-5p, mmu-miR-674-5p, mmu-miR-717
